# purine nucleoside phosphorylase deficiency

Organism: Homo sapiens
Source: DISEASES (Jensen lab), knowledge channel; confidence from 1 to 5

A combined T cell and B cell immunodeficiency that is a rare autosomal recessive metabolic disorder that has material basis in mutation in the PNP gene and characterized mainly by decreased T-cell function.

Genes annotated directly (1):
- PNP (purine nucleoside phosphorylase): confidence 5, MedlinePlus

Identifier: DOID:5813
Synonyms: deficiency of inosine phosphorylase; IMMUNODEFICIENCY DUE TO PURINE NUCLEOSIDE PHOSPHORYLASE DEFICIENCY; nucleoside phosphorylase deficiency; PNP deficiency; PNP-RELATED DISORDER
Parent terms: is a autosomal recessive disease; is a combined T cell and B cell immunodeficiency; is a purine-pyrimidine metabolic disorder
